Organism: Drosophila melanogaster
Source: Gene Ontology annotations
Aspect: molecular function
Evidence codes: IBA biological aspect of ancestor

Genes annotated directly (2):
- CG5646 (uncharacterized protein): enables, IBA
- CG4995 (uncharacterized protein): enables, IBA

GO term: high-affinity L-arginine transmembrane transporter activity
Enables the transfer of arginine from one side of a membrane to the other. In high-affinity transport the transporter is able to bind the solute even if it is only present at very low concentrations.
Identifier: GO:0005289
Synonyms: high affinity arginine transmembrane transporter activity; high-affinity arginine transmembrane transporter activity
Parent terms: is a high-affinity basic amino acid transmembrane transporter activity; is a L-arginine transmembrane transporter activity
